# NFKB1 (nuclear factor kappa B subunit 1) (part 5 of 8)

Organism: Homo sapiens
Source: GTRD 20.06
Method: at least one ChIP-seq meta-cluster of the factor in the promoter, -1000 to +100 bp from the transcription start site

Bound genes, continued:
LOC124904917 CD2 FZD8 ENSG00000255379 TAS1R2 AC108673.2 SEMA4F PKIA-AS1 SERF2 NSD2 ENSG00000262898 SH3BP2 NAA30 PARGP1 SIGLECL1 ENSG00000230284 NUP54 NCEH1 TMEM143 PRH1-PRR4 RNU6-92P LINC01144 ERGIC2 RNF32 FHIP2A
ERMAP ENSG00000248571 ENSG00000261645 PTGS1 MKRN2 KCNS2 AC007906.1 COX6A1P4 IFT70A ID2-AS1 CPNE8 LINC01145 CA9 ENSG00000122872 RAB29 IMP3 LAS1L SNHG4 AC097372.1 CNOT2 ENSG00000274396 CGAS WEE1 IL20 ENSG00000277971
ARL5B LOC124900443 SNORA27 TMEM217 WDR45B DDX43 CFAP53P1 USP9X ACE2 ENSG00000217801 RMDN1 ENSG00000257065 GZMB TPR LEPROT AC103993.1 SPG21 SNORD50B FCRL6 RPL12P3 MINDY2-DT ENSG00000235910 DEFB115 ABHD11 AL512380.2
HSP90AA6P PAIP2 ENSG00000280089 ENSG00000279119 RALA ENSG00000179141 CENPS ENSG00000259371 SVIP KPNA3 COG7 C6orf52 LOC124900561 CASP7 LINC01592 LINC02363 ENSG00000228667 CRAT ENSG00000230703 ENSG00000257800 AKR7A2 BIRC5 AL138812.1 LOC100419318 H2AC13
NDUFC1 AC145285.3 ENSG00000235021 SAP30L-AS1 AL353801.1 MBOAT1 DIXDC1 LOC100133137 SH3PXD2A-AS1 DKFZP434A062 LINC01409 UGT2B11-AS1 NDUFS2 RN7SL30P KRT6C CCK FLG-AS1 LOC124902769 RANGAP1 CCT5 MARCHF7 SERPINI2 TENT4A RPS5P4 PMPCB
SCNN1G SLC25A6 ENSG00000230538 LINC00929 ZBTB20-AS5 AL121583.1 ENSG00000272172 RPS17P6 SRSF3 EMC1 ATG9A NBR2 NUPR1 RMND1 RAB33A CXCR2 ZNF213-AS1 ZC3H13 TACR3-AS1 AC078795.1 PCYT1A MECR LOC124900431 DAZAP1 BANP
AC009152.1 ODF2L USP1 P3H2 DTNBP1 ENSG00000232342 ENSG00000259695 TMEM106C LINC01619 ENSG00000275939 VPS4A HLA-B DRD2 ORAI3 SAMD12 COPS3 FGL1 ENSG00000262691 RCC2P4 ENSG00000226048 CNGA2 POGK ENSG00000232999 ENSG00000219681 SUMO3
KLF13 TMBIM6 MIR676 DUT RPS17P2 RN7SL655P TTC28 HDGFL2 PASK AVIL RNF213 PCNP PYROXD1 F2RL2 MCCC1 ENSG00000257275 ENSG00000280161 MX2 LOC124903101 C17orf100 ZNF773 TAS2R39 ZNF92 FRG1CP SUV39H1
SEC14L1 ENSG00000215878 SACK1E GATA6-AS1 DAB2IP PRRC2B RN7SL793P OR8D1 FAM76A ZNF252P DRAXIN MSLNL INTS10 AFMID LYSMD1 DENND11 ASAH1 SPTBN1 GMPPB ENSG00000226859 KATNBL1P1 FMNL3 PDCD6IP ENSG00000258197 EIF5A2
ATG16L1 SYT11 NIFK KMT5B PNOC RCAN3 CNTLN ENSG00000261496 IL12B RPL23AP36 ENSG00000267433 PTPRU NLRP2 SYNC PLEKHF1 C12orf42 AC016257.1 DLGAP2-AS1 DUX4L18 AC020910.2 AC006150.1 DNASE1L1 ENSG00000260031 LINC01944 BAZ2A
AC020612.3 ENSG00000228404 SOCS1 AHSA1 VILL ENSG00000260747 GDF11 AC084125.1 PLXNB2 SLC26A10P FAM86FP RPL21P122 GCLM CNGB1 FAM135A LINC01091 AL590705.1 AL021408.1 TJAP1 STRIP1 MUTYH LOC100420583 ABCA11P MIR4428 ENSG00000219930
ENSG00000267595 LOC100422622 CD164 MLLT1 COG6 ILF3-DT RNU6-118P ENSG00000259717 NAXE SPANXN2 LINC01748 CAV2 ENSG00000254860 ZNF638 MRPS10P2 TCOF1 AP001267.2 NID2 EIF1 MIR30C2 LINC01584 RBM25 AC007663.3 FUT7 ENSG00000279671
HDGF LUM RPL19P14 ADAMTS9 ZBTB20 RNU5A-8P SMARCC1 PLPP3 ACTN1-DT OXA1L TMEM186 MAGOHB CPXM1 ENSG00000233737 MIR3978 ENSG00000215065 TLE5 SYNGR1 PPP4R3B NMNAT1 PPIL3 PSMD7-DT ZNF609 ZNRF2 EEF1A1P26
LOC112268176 PDE6G ENSG00000257390 AP001999.1 CASK ENSG00000225125 LINC02235 NDUFAF5 ANTXR1 LRRC43 ZMYM1 ENSG00000244676 PXDN FAM133B PPP1R10 DSC2 C19orf12 AC011461.1 ENSG00000214843 LINC01111 ARHGEF2 PCDHGB7 PMS2P7 CCS TPTE2-AS1
CD44 ANXA2 MIR4527HG ANGPT1 YWHAB EFEMP2 ENSG00000258826 OSMR NEFM NELFE ENSG00000267318 TRIAP1 KCNIP2 ZNF781 ASIC2 ENSG00000249017 SPATA6L LOC105379109 TRAJ55 HFE CD300LG COXFA4L3 RNF139-DT GTF2A1L ENSG00000251250
ENSG00000279743 LTF LINC02831 LOXL2 EFCAB12 POTEA MIR4270 LINC02997 AC133552.5 AL139246.4 RNA5SP396 NIT1 ENSG00000273272 ZNF432 PACC1 ENSG00000257078 TRAJ49 MPP7 AC018653.1 ANKRD17 ENSG00000242326 NTPCR ARHGEF10L NAGPA BDP1
PARP1 AL136298.1 ENSG00000276528 KLHL41 RNU6-1110P ENSG00000279715 FAM221B AP001893.3 GH2 ALDH5A1 PAPLN PKD1L1 CIMAP3 SHANK1 CDC37 PKD1L2 DLGAP1-AS4 RNU6-927P PPARGC1B MTRFR FBXO24 TAGLN PIP4P2 AL158801.3 HNRNPM
PCDH15 MIR9-1 RBBP5 KLHL24 MYO15A AL513327.1 AC027237.4 BHLHE40 AZU1 MIR3122 LSM11 AC005523.1 ENSG00000278050 ENSG00000272006 CISD1 ENSG00000256030 ENSG00000279937 RNU6-768P RAI1 SNHG11 DLGAP4 AC092720.1 RGMA SLC15A4 HLCS
RSPH1 GOPC RNA5SP425 BMAL2 ENSG00000224807 LCORL NDRG1 GNAT2 HAX1 ENSG00000200814 DCLK3 SPHK1 TPBGL RNU6-1152P ATP8B3 ST8SIA1 AC026770.1 INTS9 MSR1 LOC124900328 SERPINB1 GP2 SGCD BLCAP MTND4P8
SNAP23 VPS36 UBAC2 ENTPD8 RNU4ATAC4P OSBPL5 URB1 MOB1A KCNJ16 ZNF474-AS1 MMP9 AC087257.1 AL731563.2 NLRP8 APRG1 RPS27L ADCY4 ADAD2 RNU6-94P PARP2 AC012555.2 AC010336.1 AL391069.3 SAMD15 MIR3926-2
AKAP4 CLN8 BACE1 APOBEC3G USP16 ATAD3A ENSG00000253290 ENSG00000187695 LAMB2 AC068721.1 RNLS LOC124901826 NOC2LP1 KIF7 LOC102723413 C1orf74 MYO15B CCDC28A-AS1 RPS29P24 MREGP1 IL15 WFDC12 AF279873.3 GPALPP1 LRRC52
BMP8A ERICH3 RPL7 ENSG00000280109 CXCL2 CLGN WEE2P1 SLC25A20 AC100763.1 CHERP CHRDL2 LINC02912 FSCN2 SAYSD1 AL390961.2 AC127024.6 SEMA4D PSMB8-AS1 RNU6-741P ENSG00000279929 LOC124900269 ENSG00000241810 LYPLAL1-DT SERPINE2 LINC02693
PITPNA-AS1 MIR4760 FCGR2A MISFA LINC00970 TPD52L2 EIF4EBP3 PTPN6 KCNK4 ENSG00000242507 ENSG00000196605 ST7-AS2 AL008638.4 TRIM56 RDH13 FYCO1 AC087521.4 ILF2 NAV3 PTOV1P1 LOC124900293 AC108863.2 AC092811.1 HTR4 AP001172.2
NECTIN3 MAB21L3 MIR3202-2 RPS5 SOX6 EBPL MCM5 PRODH2 MTCO3P38 RNU4-39P ENSG00000275625 HES4 AL133370.1 RNU7-159P IMP3P2 AC117383.1 RPL23AP37 ENSG00000279901 STK31 LOC105371580 SH3TC1 TIGD6 CEP19 CSRNP3 ZNF606
HEATR1 NAA20 KLRG1 RAB28 CKAP2L RNU6-361P ENSG00000254774 RASGRP4 CD79A EFCAB7 ENO3 LOC102723701 ENSG00000251440 ST13P17 AC007620.3 MGAT4B RNF181 CFH MT-TS1 RPL23AP23 TMED7-TICAM2 LRRC71 GTSF1 TRMT2B CDK14
LOC100419977 ENSG00000278773 SH3RF1 ENSG00000228252 GBA2 TTC16 ENSG00000264772 ENSG00000278752 MCIDAS PTPN12 MAPRE1P3 LOC102724019 AIFM2 ENSG00000282885 AL122023.1 CRLF3 NFIL3 ANKS1A ENSG00000262488 AP001363.1 ENSG00000273249 FCSK HOXB6 CFAP184 ANKRD65
PRKAA1 SEC23IP KLHL32 ENSG00000225746 RBM33 LINC00184 ENSG00000258650 YWHAE TOB1 C5orf22 ENSG00000280852 APCDD1L-DT RNF135 AL109976.1 SPATA21 UQCC4 NT5DC1P1 ENSG00000272894 LRRTM1 SLC4A8 AC004217.1 TBC1D2 PSME2P3 RPL26P8 ENSG00000271064
FTOP1 SMARCAD1 MIDEAS DEPDC1 ANGPTL4 AL137002.1 IL2RB RAD21L1 GTF2IRD2B BACC1 TMEM18 TTC8 SLC10A7 ALDH3B1 SEC24C AC025465.1 AURKAIP1 MAPK8 DSCC1 CAP1 AL512347.1 MIR548AN DDX39B-AS1 SRRT LRP10
ATXN7L3B SLC12A1 ENSG00000280047 PSMB7 MEP1B AL365273.1 ENSG00000242195 AC037450.1 NGDN AC244034.2 AL049780.2 AC126177.8 PSMD1 PPM1N CPEB2-DT TBC1D32 POU6F1 LINC01823 ANKDD1A HLA-DOA CALHM5 OSGIN1 RNU7-128P AP003351.1 APOC1
LOC100419503 ADAM29 METTL9 HPD XPO6 ADHFE1 TCHP AC087897.2 SUCLG2-DT FAM20B PTGER4 AC079313.2 ENSG00000237868 VAMP1 AC007996.1 ENGASE AP001033.2 VPS26BP1 RFTN1 QRICH2 SEPTIN4-AS1 AL034548.1 BCCIP HEG1 GLDC
TPP2 ENSG00000261832 LOC100652967 PPHLN1 TMEM68 DIS3L-AS1 SNORA14B SLC4A1AP SPINDOC ENSG00000242152 KIF26A TSC22D1 SEC24D ZEB1 RPL7P5 PALM2 LINC01221 PRKD3 GORAB RPL15P18 AL137071.1 EFCAB6-DT RGL1 KMT2D ENSG00000272853
GMPR ENSG00000234928 TSPAN11 TPGS1 KCTD19 AC022001.2 ENSG00000243280 CLCA4 LRRIQ3 RNA5SP189 LINC01398 H2AC7 TTC36-AS1 IGHV3-66 MGAT1 S1PR5 RPS6KA2 RNU2-27P RPS18 ENSG00000233860 NSMCE4A ENSG00000227710 BASP1 AC111170.1 RAD51AP2
ENSG00000260101 AC093281.2 PTPRK LINC00376 ENSG00000232118 ITPRIPL2 ENSG00000259227 SCGB2A1 ENSG00000280130 NAMPT MACROD2-IT1 C11orf71 MAP3K12 TP53 ENSG00000262352 OR2W1-AS1 MRPL4 PLXNA2 MICU1 ANKRD50 DIP2A-IT1 MAPK14 COPS4 ENSG00000236164 ENSG00000271538
AC243585.1 SNAI3-AS1 SLC35A2 HSD11B1 WDR45 HSD17B12 KLHL9 ENSG00000255163 POP5 TTC14-DT GET4 SDSL DYNLL1 DACT3 ZBED1 DDA1 SCPPPQ1 PURG LOC100420680 LOC105371773 ADSS1 ZNF462 CSNK2A1 DFFB GRHPR
RP9 ENSG00000225513 ENSG00000234426 SLC25A30 PGRMC2 GALNT8 RPS15AP29 TAF9B ENSG00000272921 RNF220 NR3C1 ESPN CRBN AC125494.2 ENSG00000248503 ENSG00000273084 CARMIL3 AL353597.1 NPHP1 AC091563.1 UBQLN1 PTMAP5 RBM3 LINC02227 MMUT
RNA5SP120 CPEB4 GNG8 ENSG00000217786 ENSG00000219027 INAFM2 HLA-DQA1 AC009163.7 RIOX2 RASGEF1B TM9SF1 MIR15B C8orf88 PPP1R16A CUL5 C9orf40 AC011815.1 OR11G1P AP5Z1 TMEM39A AC079447.1 ENSG00000256292 RNU2-35P RPL36P11 SHISAL2A
LINC02716 STUM MUC4 TC2N SNRNP25 ENSG00000283249 ENSG00000217314 POLG-DT AC010320.1 SENP7 ENSG00000267110 RBM47 SHARPIN C8orf82 UNC5CL TRIM11 ENSG00000278953 SS18L2 GFAP TMEM126A RPL21P47 LOC105375614 ENSG00000273596 USP34-DT CD86
IRF2-DT HERC6 ENSG00000228750 MRPS31 RPL7P38 EXT1 AL512625.2 CASR DHRS4-AS1 SP1 AC125494.1 ATPAF2 CHCHD2 RPS18P8 SRCAP INPP1 ENSG00000214900 ENSG00000227765 EFCAB5 ERCC6 COMMD4 LOC124900430 GPATCH8 BPNT1 ENSG00000235790
ENSG00000254246 ZC3H7A MIR8052 AC009163.6 CHD1L TCEAL7 RNA5SP74 RN7SL299P NEURL1 ACOXL LTB4R2 KIAA0408 STX16 CFAP410 ENSG00000248817 AC079949.1 ZNF516 POU5F1P6 TAF2 EIF4A1 CCDC172 TPT1 SLC25A22 CHMP5 CCDC86P2
ENSG00000219797 AC010982.1 RPL22P18 SNORA63 SOWAHC CAPZB TUBA1B STK33 AC005840.2 N4BP2 BCL6 PSCA MAPK6-DT AC134508.1 HMGB1P46 GLRA3 SOX2-OT KIRREL2 POU6F2 RNA5SP362 AC113139.1 SLC41A2 LINC01902 TRGV5P PTEN
MTG1 LINC01767 ZBP1 NEUROD2 CIBAR1 CLHC1 PANK2 ZNF561-AS1 FAM162A AL513348.1 AL357033.3 RNU6-1339P JKAMP NGFR D2HGDH OR5P4P AC091053.2 ENSG00000230309 AC099329.1 AC132217.1 SMPD4 ENSG00000233547 CYP27B1 MRPL35P2 SPRTN
POLR2C NUDT16-DT LOC105274304 TTC33 CFAP58 C3orf86P USP27X-DT MCFD2 ZSCAN2 POP7 GATM IZUMO1 ACYP2 CDK8 NOL9 PPP1R1AP1 TRIM7 FYRD1 ENSG00000254070 ENSG00000249320 AL078612.1 CASP10 ENSG00000261637 RNF214 SLC25A27
ST3GAL2 PSMG3 LTN1 STX18 SNX4 ICAM4 POLD1 GAR1 AL645924.1 DMBT1L1 MIR4466 ENSG00000231529 FRMD4B RPS15A PINK1 LINC01968 ACOXL-AS1 RNU1-84P FUT8 ENSG00000228134 THBS3 FERRY3 ZFHX4 CDC14B MSGN1
TTC22 MIR892A AC112503.2 MIR548AJ1 ENSG00000244009 RGCC CYTH4 CLEC3B PBX1 ANKRD13A MIR99AHG ABHD6 SH3YL1 PALMD FZD5 RPSAP46 PDE4B HIKESHI NKIRAS1 KIF1A MIR181A2HG MIR4421 THSD7B EIF3I PRDM6
ENSG00000249740 ATP13A3 ENSG00000215086 RBM23 ENSG00000249572 NT5DC1 APCDD1L RSPO2 CCDC106 SNORD105 CHST11 KPNB1 FICD MRM3 TMEM92-AS1 TEX261 TIMM10B ENSG00000266955 MHENCR ACTB OSBPL3 MIR5094 RNU6-181P WNT16 HMGCL
ENSG00000258565 RNU6-972P ENSG00000272053 RIT1 LOC112268410 EVA1A-AS TMSB4X PSG9 IGHVIII-76-1 ENSG00000273046 RAB3IP LATS2 CUZD1 KRTAP5-5 PTBP3 CPNE6 RANBP9 PSEN2 DOK4 SMARCAL1 NBN GPR160 ZNF136 SSR1 RILPL1
FAM47E-STBD1 MIR4446 AC007684.2 AL137009.1 PHC2 DCN GRM6 SEPTIN7P1 TRPC7-AS1 ENSG00000278952 LINC01648 ENSG00000257433 LOC102724023 ADGRB3 TSGA10 RNF170 GGCTP1 ZNF398 C4orf54 SPOCD1 LOC105369885 FGFR4 IFNK IGLV4-69 AC010504.1
RN7SL282P DONSONP1 PPP2CA AL365436.2 ACLY ENSG00000255471 AC080038.2 TNFAIP8 ENSG00000278678 TRBV25OR9-2 MIR3163 PCNX4-DT FGF18 ENSG00000238072 GNRHR2 PROCR ERCC3 TMEM178A BNIP2 SEPTIN2 KIAA0232 ENSG00000255703 USP38 ZFYVE1 CRABP1
AP001476.2 ENSG00000258605 MADCAM1 AC021549.1 ENSG00000188850 MAML1 OR8I1P SLC24A1 BCOR RNU6-930P FAM193B XPOT MAP4K1 LINC01954 ISY1 SIX5 AL049871.1 ENSG00000272562 ENSG00000259084 AC079793.1 CXCL16 YBX1P9 INHBA REL-DT MAL
LOC100422399 PGGHG ENSG00000260005 LOC100130357 RPL18AP2 PPM1D B4GALT7 RNA5SP33 SLC35F2 SACM1L MRPL17 ENSG00000254842 SHTN1 STIM1-AS1 ADAMTS3 RNU4-88P LAMB4 CYMP NAPGP1 MIR31HG TMEM183AP1 MXI1 ENSG00000267737 ENSG00000216347 AL135790.1
ENSG00000231334 PLA2G2E DHX40 THNSL2 AMIGO1 CTSA FGGY PORCN PRIMPOL MTERF1 PPP1R13B-DT ENSG00000253067 SORCS3-AS1 HNRNPDL BORA LOC100420864 ENSG00000278013 ZNF573 PDCD6IPP2 LINC01206 IRX5 CASQ2 ENSG00000239528 ENSG00000235997 SEMA6A
ITPRIPL1 AC091179.1 HMGB3P22 BET1 LCNL1 EPOP USP22 MIR8075 HEATR4 TMEM14A CCNL1 MADD AC018693.1 AL161891.1 ENSG00000234709 AFF4 RNU6-996P SSU72P1 TMEM39B TMOD3 RN7SL258P ENSG00000245330 HNRNPA1P27 AC135050.1 PEX5
UQCC6 ENSG00000280120 RSF1 AC010186.3 MRGPRX3 ICA1 LOC124900437 AC006238.1 REEP5 AC007278.1 ENSG00000229316 ZBTB34 IGFBP5 ENSG00000258465 POC5 QPCT TSEN34 HMGB2 PACRG HENMT1 CALHM1 RN7SL497P ZNRF1 SERINC5 ATP6AP1
SMTN DNAJC3 LCOR HACD1 AC034102.7 GJA1 AC022447.5 AC008764.6 ENSG00000237797 ACOX3 MRAP SECTM1 ENSG00000279753 RNA5SP55 SLC16A13 GPAT4 AGFG2 FNIP1 RN7SL668P TRBV26OR9-2 CD226 RPL21P6 EXOSC4 ENSG00000254601 AL596087.3
BNIP5 ZNF581 S1PR4 TMEM100 OGA ENSG00000253794 ENSG00000215720 ZNF468 AL355310.1 ENTREP3 TNFRSF12A DNHD1 ENSG00000263846 ENSG00000283583 RPL39L ENSG00000256861 SEC62 BRIX1P1 TERT ENSG00000232238 CCDC181 MEF2C-AS1 MTCL2 PDE6B ZNF324B
PPP1R3B MUC13 AC010999.1 RAP1B DNAJC11 TNPO2 SLC14A1 SEC13 NOTCH2P1 ENSG00000141858 ATP6V0E1 ZNF266 ATXN7 ZNF350-AS1 MSL2 ACP6 MAEL MIR3171 OGFOD2 PRKCH-AS1 RNU6-1272P TAF9BP2 LOC124904671 EIF4A1P4 DOK3
TAB1 ENSG00000162699 GIHCG IL2RA LINC02927 CBY1P1 NR1H2 WDR91 HMSD AL136146.2 DCTN1-AS1 MICAL3 NEURL4 ENSG00000237679 XTBD1 CD200R1L DDHD1-DT ENSG00000224671 LOC124900223 CSF1R LIPT2-AS1 ACSM3 ZNF674-AS1 ACY3 ENSG00000275294
SLC34A2 ALK STAP1 AC004594.1 LINC00937 RAF1 ST8SIA5 ENSG00000237953 HOXC11 PSMA7 LOC100419356 SCP2 TMPRSS11E AL162595.2 PAFAH1B1 RGL2 TXLNA RNA5SP477 NFU1 ACADSB SLC38A12 IGF2BP2 ENSG00000250629 AC024587.2 MVP
NUP210 UXT-AS1 PCDHGA7 TMCO6 PRDM8 FAM86B1 TEMN3-AS1 GABRE ZNF426-DT TVP23B C8orf76 ENSG00000259642 ACAP3 CDC73 CFAP221 MKRN1 LINC01365 PGAP2 GRK4 ZNF527 CIMIP6 PTENP1-AS MARCOL SHOC1 TOX2
APIP MRPL30 SAMD13 LRAT HIPK2 ST6GALNAC6 LOC124900539 DDX19A UBE2Z CD70 LINC00709 PAICSP7 EPHB3 EXOSC7 ENSG00000267517 RNU6-928P ENSG00000250968 PRMT3 ENSG00000214812 IL6R FAH AHSA2P SRP9 MBNL2 ADIPOR1
PLCH1-AS1 AC005005.4 CD274 HSPA9 ACTMAP RNU4ATAC2P TBX4 LMBR1L NFIA-AS2 ENSG00000249307 RPL10AP13 ENSG00000233963 CCAR1 BCS1L ENSG00000272917 PRIMA1 CEP112 ENSG00000223777 LOC124907725 RNU6-608P TMED10 AP000892.3 ATG13 DGKI JARID2
PBK TASOR SLC9A8 PNO1 SLCO1A2 ENSG00000205464 MTND5P4 FMO7P LINC02518 FAM149DP ENSG00000232605 ENSG00000280319 UBE2F LACTB2-AS1 ACVR1 SPRY2 HEXIM1 PIK3R3 PCGF3 ENSG00000279523 SLFN11 THOC1 RAB1A HBS1L GSN
ENSG00000279160 KRTAP10-6 ZMAT1 ENSG00000203706 LINC02055 ENSG00000261268 RN7SKP253 SELL RPL6P5 SIX1 COQ5 CDR2-DT TSC1 ANGPTL2 TMTC3 HECW1 ABHD1 CUL3 DNAJC9 SLC22A23 ENSG00000254450 LINC01962 MIR548AY ENSG00000273472 STK40
LOC100419713 KCNS3 POU4F3 PATL1 STYX SLC2A11 PLEKHG4B ENSG00000279174 ENSG00000225585 ENSG00000234509 PARVB DPP4 ABLIM2 FERMT3 PIGU SLC44A3-AS1 PSMB1 OTOGL SQSTM1 SPTBN4 ACE ENSG00000279479 COPE IKBKG ZNF790
AC005224.1 FXYD5 NREP-AS1 MIR1286 C1orf35 LINC01812 ARHGAP25 TRIL CDPF1 GNAO1 AC090150.2 TMEM234 RNU6-454P CRYBG2 AP001432.1 MIR1207 APOLTP DNAJB4 URM1 DOK2 TLR2 SLC39A6 ARHGAP36 AL358332.1 ZPR1
ENSG00000253133 CBY1 CRTC1 SPX BTRC ENSG00000258924 ARFIP1 GAS2L1 AL358292.1 MED18 TUBD1 MSH6 AC018653.3 HES5 TRPC6P7 ENSG00000267188 GVQW3 ENSG00000267748 ENSG00000219604 ENSG00000254481 KATNAL1 ENSG00000241103 H2BC6 EPHA1 RPL36P1
ENSG00000271576 UBA5 RPL27P5 RAN DZIP1L ENSG00000265833 AL359764.1 ZNF331 SKIDA1 TCAF1 EDC4 EPHA4 MED12L ZNF211 HAPLN2 ENSG00000263809 RSRC2 RNU2-23P ARRB2 POLR2K AL022334.2 RBM33-DT EFCAB13 AL132821.1 LOC101929106
PRPF6 NDFIP2 STK24 YWHAH DHX30 ENSG00000235743 NAF1 RIC8A ENSG00000230385 AC068790.9 WDR1 MIR4493 LOC124900414 ZNF35 LOC124905092 RNU6-1212P NFIA BIRC3 OOEP TRIM27 RAP2B LOC101929021 SCAPER PEX13 CADM2
RBPJ RNU1-72P RNU6-497P WDFY1 ITGA7 TMEM184C NAIF1 FA2H AC016722.3 CPEB1 YY1AP1 WDFY2 DIAPH1-AS1 AC023202.1 BBIP1 ENSG00000255166 PACRGL MFAP1 LOC645188 ENTPD4 GTF2H4 ENSG00000186369 ENSG00000236255 ACSM2B RBBP8-AS1
TOR4A ZDHHC7 PAEP ENSG00000281332 CCDC68 SNORD116-20 SPPL2B ENSG00000277583 RNU6-375P POP4 DYRK2 C5orf34 ENSG00000280734 INPP4B LOC124901405 ENSG00000259747 AC104794.3 RNU6-1105P ZNF440 INTS14 GRID1-AS2 MED19 AL513327.3 ENSG00000230112 LRRC25
AC092327.2 LMBRD2 PAM FAM50A JSRP1 CD63 DNLZ SAP30 EVPLL ENSG00000223562 FXR1 GNB1 ATG4C LINC01780 HS6ST1 AC090181.2 OPN3 C1RL CUTC ID3 INTS6-AS1 AC034232.2 OR52N2 ENSG00000248993 DMXL2
RNU6-374P VIM2P RNU6-312P SMIM26 SLX4IP AC004542.2 RNA5SP326 NLRX1 LOC124901524 RNU6-1026P ENSG00000258658 ENSG00000253923 RNU7-138P ENSG00000235338 ENSG00000269514 PEX26 NAALADL2 AC074212.1 VCPIP1 AOPEP KIFBP MPPE1 TUBB4BP2 P2RY12 ZNF506
AZIN2 ENSG00000270604 RNA5SP441 MT-TE MIR6762 METTL14 ENSG00000275592 OTUD3 ALOXE3 PRDX4 DRAP1 KCNA2 CASD1 ENSG00000269303 NEK7 IRF4 THRA ENSG00000255050 AC112220.2 AVPR2 RFFL LINC02756 KYAT1 POGLUT2 GPS1
YIF1A SORBS3 MTRR PSMD3 ALKBH5 PODNL1 AC015911.5 RN7SL2 NUDT4 TASL CKS1B ENSG00000280387 PDPR2P TEAD2 IGHV7-27 NIPSNAP2 RNU1-76P PTGFR KRT8P33 MLLT10 CNTNAP3 ENSG00000257649 ENSG00000281523 MIR548D1 RPL31P49
NTRK2 FLVCR2 PTCD1 AP001020.3 TRAPPC9 AC087289.5 RNU6-411P CCT4 CRTC3 SBDS TTC19 ANKRD36C DIPK1B TMA16 NMRAL1 TPRG1-AS2 SCIN RNVU1-34 ENSG00000258568 ENSG00000280365 RIPK2 TMSB15B AC016550.1 ENSG00000261202 RN7SL268P
HOXD9 MTND4LP1 VGF ENSG00000259712 CYB5R3 SRSF6 ENSG00000235390 KIF1B KLC2 KCNJ13 DOCK6 ENSG00000258957 CYP2G2P LOC107986277 NUP43 FAM229A KAT2B IFT25 ENSG00000282502 ENSG00000258930 UNC45A COPS9 AC079915.1 MXD1 TM2D2
ACBD5 AC010976.1 GINS1 UBE2Q1-AS1 TPK1 AL132671.1 RSAD1 ENSG00000239210 GLYATL2 LOC100128052 ENSG00000176700 LRRK1 ENSG00000236200 FTLP20 TERB1 PDZD4 TMIGD3 AC092944.1 LINC02532 STAMBP CSNK1G2-AS1 AC005632.3 ACSS1 FAM114A2 ENSG00000267404
ENSG00000279775 MIR518F TSPYL4 TMCC2 ENSG00000272524 AC044849.1 FAM43A ENSG00000237877 LGMN INTU FDXACB1 MBD4 TMEM209 CD99L2 ZGPAT SPAAR LOC100287243 ENSG00000250061 MAGI1 ENSG00000234816 MIR762HG SUB1 TYSND1 RFPL2 SNHG25
ENSG00000260797 E2F4 ENSG00000280054 AC003685.1 ENSG00000257164 RNA5SP92 NOS1AP CAPS2 AC091027.1 AK2 PLAU ENSG00000228286 ENSG00000271192 ENSG00000218757 LOC107985532 DPP8 DNAJB13 MAMDC2 AC097451.1 ENSG00000272556 CDK19 ENSG00000255110 USP39 B4GAT1 AC068014.1
ACTL7A C17orf75 NIFKP3 TPGS2 RBMS1 RPS14P1 USP15 AC113418.1 BHLHE40-AS1 LOC100422382 TPD52L1 ENSG00000166693 PHOX2B-AS1 EPS8L1 WHRN IREB2 NDUFC2 KIR3DX1 DDX59-AS1 ELK3 ENSG00000232117 WDR83 AC244502.3 MEIS1 CDH4-AS2
CYP2B6 FKBP10 JADE2 ENSG00000249540 TRIM29 GDPD5 EP300-AS1 IFT52 CRACDL CDK16 RPL37AP2 RPS3A OXTR AP002856.3 KTN1-AS1 RNA5SP190 ANXA2R-AS1 TUBGCP4 TTC12 AL139412.1 TRAJ56 CPT2 RPL19P4 ENSG00000257763 MSANTD2-AS1
ZFP3-DT AKR1C6P HOMEZ Vault-3 HECTD4 AC115522.1 RPL21P99 ZEB1-AS1 VAT1 SCAF11 COPG1 ENSG00000243440 OGDH STAU1 AHCYL2 TNR ENSG00000281126 ENSG00000237264 AC022762.2 UGDH DNM1L DSP-AS1 ZNF410 GFUS MCOLN3
OSTN POLR2M AC019254.1 MT3 LINC01298 AC006947.1 RHPN1-AS1 ENSG00000228065 PAWR AC116609.2 AC091045.1 INIP AC002401.1 RPS19 AL513314.2 AP000350.5 LOC389602 HESX1 ULK1 PIP5K1B YAF2 AC018685.1 AC103876.1 RNU7-46P PTPN11
DNAAF9 ENSG00000119812 AC124312.3 NUP37 RPL13P12 ENSG00000242675 AC103726.1 AC027796.1 NDUFAF7 HSPBP1 RWDD2A USP7 KCTD20 PRDX5 ZNF37A ZNF200 UQCRQ ENSG00000277828 MRAP2 ENSG00000257924 TEN1-CDK3 TAS2R18P ZNF407-AS1 KIFAP3 BIRC6-AS2
GAS2 INTS2 CDK5RAP1 CDC16 SMG1P3 LINC01100 AC026471.4 PIERCE2 PRSS22 ENSG00000258955 NRM ZDHHC23 TPH2 SRSF9 ZNF251 RNU6-914P PLEKHM3 TTC21A PSD2 TMBIM4 SNORD115-3 CENPC PKIA MOB3C CPSF6
CCDC142 AL355607.1 FAM174A-DT AC022211.1 VN1R76P PIR QDPR RNU6-975P KRT18P23 PTGER1 CTNND1 AC026316.2 AC087241.4 MRPS9 AC004263.1 LCN8 AC136475.5 LOC124900372 EMC10 CLTB SLC35B1 THRAP3 MOGAT2 HCN3 DNA2
ENSG00000260861 SOS1 ENSG00000225739 PDCD10 CNOT12 ZNF880 CRB1 WDR18 ZDHHC16 TNPO1P1 TRMT6 SCNN1B CA12 PGPEP1 ENSG00000236360 AP001486.2 LINC00602 RN7SKP114 HOXA3 EIF4A2P3 NR2F6 RGS14 AL138689.1 AL157400.1 KNTC1
NOCT SATB1 FAT3 DNAJC22 ENSG00000255027 NGEF ENSG00000236165 AL078645.1 PRKCZ-DT ZBTB14 CFL2 ARHGEF19-AS1 SYNE2 CD1C SLC37A2 KLHL3 IDH3A AC104985.1 EPS8L3 NDUFA2 LOC101929297 HRAS BNC2-AS1 PON1 PPP6R3
CD4 DPM1 HEATR5B INKA2 EIF2S3 RPS11 ENSG00000273497 SLC22A4 ACHE CEP76 FIZ1 OSBP2 CHKB-CPT1B GP5 TF FLOT2 EMC1-AS1 ENSG00000223421 MIR5708 FOXA3 DNAJC24 LOC102724323 TCF19 SEMA3D AL596451.1
NFKBID KDM5C MIF TCF7 SPAG5 ENSG00000230124 ENSG00000259433 NEK11 PLS3 GASK1B ATP6V0A2 IQCE ENSG00000260123 SEC14L3 MIR548AW PARP16 ENSG00000214301 GRAMD1A ENSG00000274922 MIR486-2 RPL21P124 AGBL1 SNORD93 SNHG16 SRSF1
CCDC24 GPX1 HP1BP3 Z99758.1 ENSG00000259053 MEOX1 NPY2R APLF SCEL TKFC HDAC6 TOE1 NKRF RNU5A-5P WDR87 ARHGAP11B-DT RPL41 ENSG00000232848 HLTF RNU4-75P KCNB2 AC013652.2 MND1 KLHL6 ENSG00000259161
AL353615.1 CASP8 MIDN AC123595.2 APCDD1 MRPL38 ZNF426 ENSG00000281369 LOC124900460 AL353708.1 AC090948.2 RNPEP LOC100130612 MAP3K1 LINC02902 TRIM25 LOC124900221 SPIDR FLNA PISD ARMC1 RPS16P2 UBXN4 PDE8B GTF3A
GTF2H3 CATSPERG LDAF1 MYO1F ENSG00000280378 RBM46-AS1 Z94721.1 DLG2 DEPDC4 KCNK9 MRPL42 LOC124902629 PPP1R13B CERCAM ENSG00000269859 GM2A RAPGEF1 DNAI7 ST8SIA4 SACK1A ENSG00000230046 LOC105369147 RIC1 ENSG00000280277 ENSG00000270992
IGLV3-6 KLHL7 RPS12P5 TTLL13 KLHL22 CRY1 ANKRD34C LOC392787 AC016907.2 SMAD1 HINT2 GOLGA4 THBS1 ENSG00000228917 SHANK2 PDZD7 SORT1 ZNF700 ARID1B HMG20A ENSG00000275017 AC106053.1 PPP1R12C BAP1 PLA2G15
LRRC45 RPL36AP21 RNA5SP259 XNDC1N WDR17 AC006450.1 ENSG00000216938 AC108449.1 DDX28 PKLR ABCF1 AC074254.1 PECR PLPBP IGHV3-36 ARL6IP4 PPP1R2 PROKR2 LRP3 LINC01607 AC005726.5 CCT7 WDR11 COX11 SMAD5
ENSG00000244619 HIRIP3 CDH10 IL13 LINC02941 PCGF5 KHSRP FOXO4 ENSG00000282100 HDAC7 MEGF8 MCM3AP-AS1 TEAD4 LINC02139 ENSG00000230982 TOMM20 ENSG00000258963 ENSG00000283321 SYT9-AS1 PPM1H RPS21P5 TBC1D14 ZNF831 MIR888 MACROH2A1
ENSG00000174678 DMAC2 TWSG1 TMEM170B ENSG00000280269 DHRS13 AL731577.2 ELOBP2 ENSG00000272274 LINC01800 TUBA3GP HIP1 MAP2K5-DT ENSG00000223812 ENSG00000254240 DESI1 DNAJB6 SEC24A ING2 PAQR6 TOGARAM2 SCYL1 LRRC63 ENSG00000250727 NEK8
ARHGEF19 BLOC1S3 VSIG10L RPL17P20 ENSG00000269012 ENSG00000105793 MRPL9 UTP3 FCRL3 EGR1 TMEM198B PXN-AS1 LOC100129923 SNORD2 LOC105371062 RPL7P40 PTPN4 RNU6-641P PRKAB2 PAPPA APC ENSG00000235559 DCAF1 ZNF891 AL049796.1
SMCR8 ENSG00000224415 TRAJ51 ENSG00000224157 MMP2 TMEM203 AC009271.1 ATAT1 GPM6B RNU6-693P FAM174C CYB5R4 IKBKE RUSC1 ABCA13 MRPL24 EXOSC3 PLAUR MYO18B NUP153 DSCAML1 ELK1 STAG2 PRMT2 ENSG00000244247
SSBL3P NAA40 RAET1L MRPL40 TMUB2 EIF4E NHLH2 RANGRF TRDMT1 MCL1 TTLL6 RNU6-879P AC025283.2 AL365295.1 LOC124903852 TLE6 ENSG00000279422 TRAPPC10 MAML3 SNCAIP-AS3 AP006748.1 ENSG00000255365 OVOL1 SEMA3E CANT1
PHB1 ENSG00000256073 MLH1 MIR4521 BBOX1 CIAO2B ENSG00000233349 ENSG00000202216 ABHD17C ZNF561 TICRR ETF1 ENSG00000227702 TMEM140 SCARNA15 PLEKHG3 DCPH1 EEF1B2 VBP1 PI4K2A CMTM8 C16orf95 LOC101928994 SCO1 R3HCC1L
ENSG00000283241 AL096701.3 ENSG00000253320 CIDECP1 SLC60A2 APOL4 ANKRD19P UBE2Q1 TCF4 RN7SL385P CCM2 KLHL14 VARS1 ENSG00000204071 ENSG00000272508 HOMER3 LOC101927839 FBRS LINC02288 HSPA1B CLDN5 TDRD6 FRMPD3 ENSG00000254453 AMER1
SLC38A2-AS1 AC011481.1 PHIP BCAS3 NEURL1B KLHL1 LINC02173 ENSG00000254732 ENSG00000226419 SFXN1 KITLG DAG1 AC122134.1 ASPA SPATA24 CSF2 GPR50 GPATCH11 OR4A44P ENSG00000223797 AC004948.1 ENSG00000230530 QTGAL ENSG00000255725 ABCG1
DIMT1 IGHV5-78 ENSG00000233733 PRMT1 PROM1 LINC02432 ARAP2-AS1 ZNF691-DT ENSG00000258746 ULK2 AP3S1 F11R CADM1 ECI2-DT AP000915.2 IFT43 ENSG00000249302 SRPK1 MTND1P11 SLC10A3 PALD1 HNRNPA3 TAP1 AC017071.1 AC012313.7
GCC2-AS1 ENSG00000239408 NDUFAF6 ENSG00000253480 RMND5A MGME1 SIRT6 ZNF732 POLR1H NFE2L1-DT PRDM14 NCAM1 LINC03135 MIR548H3 CST9LP2 NAP1L1 KANK3 ALDH16A1 ENSG00000226683 AC092746.1 RNA5SP371 NR3C2 LOC100132280 SENP8 MT-TA
MUSK SCAMP3 RTL9 POGZ LINC02614 CKAP5 DENND6A-DT PPME1 UAP1L1 RNU6-1309P AC107241.1 LINC00463 SERINC3 ZNF787 FXR2 ENSG00000236160 GCSH CCM2L ECH1 ENSG00000228274 MPHOSPH9 ENSG00000283356 KDSR-DT GFI1B RBFA
ENSG00000277447 PCIF1 PLIN3 CTRC DEPDC5 AC010980.1 ATP7B ENSG00000231417 ENSG00000176124 KNL1 CTTN CEP44 TYMS SCRN2 TTC17 CCDC71 CCDC180 AC064805.1 ENSG00000237285 AIF1 CRYL1 ENSG00000260828 AC007384.1 SLC30A1 GABRG3
HCG20 ENSG00000232568 INO80C RPL14P1 DMRTC2 CEND1 SLC9A3-OT1 RN7SKP121 B3GALT6 AKR1B15 KLF5 RCC1 TACR1 ENSG00000255606 WDR75 FADS2 ENSG00000232931 LINC00501 AC098649.1 ENSG00000242488 RN7SL520P SLC39A11 CAMK2B ICAM1 MAP1A
RPL7P54 RABL3 AC110769.2 SUGT1P3 LOC124903931 PLPP6 ENSG00000214106 RNF39 LOC101929372 PHLDB2 PDHA1P1 SP8 RNF103 NPTN CPEB2 LINC00343 PTPN23-DT RASAL3 PKN1 ENSG00000233098 RING1 ENSG00000236540 ENSG00000266932 SHQ1 OR7E19P
ENSG00000196951 ENSG00000265794 C6orf132 H2BC16P ENSG00000270975 KIDINS220 COX6C PHOX2A DNAH14 STK32B PEX2 MTATP6P26 ENSG00000203588 DCAF10 SEZ6L DUT-AS1 ENSG00000264574 TTLL1 IGFBPL1 AMBRA1 AC006299.1 NALCN-AS1 TUBB GOT1-DT MIR513B
AL138690.1 ENSG00000279613 ENSG00000268173 EOGT GJB5 APPL1 ISOC2 AC007036.1 DRC3 ENSG00000270223 AC022733.2 ZNF350 RN7SKP42 TCF7L2 ENSG00000280104 KCNQ1 AC093766.1 EPPK1 AC011840.4 RNU6-83P NEUROG3 BRD8 OR2M2 AC084879.2 ENSG00000275827
LYSMD4 VGLL3 RBPMS-AS1 TBCK ENSG00000250330 LUC7L3 LUCAT1 ZNF8-DT ENSG00000260778 AC011511.3 IWS1 AL392048.1 ENSG00000271612 ENSG00000197182 ENSG00000228782 REEP4 LDHA ENSG00000230140 PLCG1 IRF5 SLU7 PDXDC2P-NPIPB14P RPEP5 GIMAP5 ENSG00000277056
IL6R-AS1 AC039056.1 BTBD1 BCDIN3D LOC124900297 ENSG00000271793 SNTB1-AS2 OR52Q1P PTPA MIR3158-1 AC011379.1 GSE1 BDH1 KRT2 AC026471.1 ENPP2 ERVK3-1 SPATA31G1 TTC38 MIR3612 ENSG00000270811 ARHGEF1 ASPHD1 SKA2 FOSL1
UPK3A EIF2B5 ASXL1 LOC124904363 LOC100288853 RNA5SP41 STXBP4 PFDN4P1 HOPX ENSG00000277142 SRRM4 BLOC1S2 TMTC4 ENSG00000282897 FNBP4 MSC LOC100421901 TENT5C ENSG00000278236 TMEM201 PSMC1P5 EMB RNU6-731P ENSG00000242444 KLHL5
RPS4X SLC1A4 AL139022.2 RAMP3 ARHGAP5 SCN2A JRKL HMGB3 FHOD1 C4BPB FMN1 IGLVV-66 ZNF503-AS2 PIEZO2 CHMP1A CDKN1B AC135178.2 MIR4276 MAMDC2-AS1 ENSG00000279040 AL354707.1 HAUS5-DT ENSG00000228042 AL355306.2 HAUS3
GABARAPL1 POLR3A AL354984.1 NTRK1 ENSG00000279722 MEX3B LOC101929538 LITAFD CNOT6 ENSG00000224188 EIF4E2 KCNAB1 TAGLN2 AC135048.3 NKX6-3 MNS1 CSMD2-AS1 NFASC NXPH3 NAA50 PAM16 IL17RC SF3B5 HDHD3 RNU6-261P
